Organism: Rattus norvegicus
Source: Rat Genome Database disease ontology annotations
Evidence codes: ISO sequence orthology; ISS sequence or structural similarity

Genes annotated directly (1):
- Mid1 (midline 1): ISO from CTD; ISO from OMIM; ISO from ClinVar PMID:11030761; 1 more

Disease: Opitz GBBB syndrome
A syndrome that is a congenital midline malformation syndrome that is characterized by hypertelorism, hypospadias, cleft lip/palate, laryngotracheoesophageal abnormalities, imperforate anus, developmental delay, and cardiac defects and that has material basis in mutation in the MID1 gene on chromosome Xp22.
Identifier: DOID:0080697
Synonyms: BBBG1; GBBB1; GBBB syndrome; hypertelorism-hypospadias sydrome; hypertelorism with esophageal abnormalities and hypospadias; hypertelorism with esophageal abnormality and hypospadias
Parent terms: is a X-linked recessive disease; is a hypospadias; is a cleft palate; is a Hypertelorism; is a Telecanthus
